Microglia
Homo sapiens, Enrichr library Jensen TISSUES

Set type: genes or proteins expressed in a tissue or cell type
Resource: http://tissues.jensenlab.org/

Genes (9):
IL34, CX3CL1, CX3CR1, CD86, SIGLEC11, TREM2, CD40, ITGAX, P2RY12
